GO term: NK T cell differentiation
Species: Canis lupus familiaris
Database: Gene Ontology annotations
Description: The process in which a precursor cell type acquires the specialized features of a NK T cell.
Identifier: GO:0001865
Synonyms: natural killer T cell differentiation; natural T cell differentiation; NK T lymphocyte differentiation; NK T-cell differentiation; NK T-lymphocyte differentiation; NKT cell differentiation
Parent terms: is a alpha-beta T cell differentiation
Child terms with annotated genes: NK T cell lineage commitment (1)
Aspect: biological process
Evidence codes: IBA biological aspect of ancestor; IEA electronic annotation

Genes annotated directly (3):
- ATF2 (activating transcription factor 2): involved in, IEA
- ITK (IL2 inducible T cell kinase): involved in, IBA
- ZBTB7B (zinc finger and BTB domain containing 7B): involved in, IEA

Further genes annotated to more specific terms (1):
TOX
